Organism: Homo sapiens
Source: miEAA, miRTarBase mature

microRNAs (17):
- hsa-miR-3195
- hsa-miR-3934-5p
- hsa-miR-6768-5p
- hsa-miR-603
- hsa-miR-3941
- hsa-miR-1292-3p
- hsa-miR-4697-5p
- hsa-miR-362-3p
- hsa-miR-4789-5p
- hsa-miR-8485
- hsa-miR-552-3p
- hsa-miR-4783-5p
- hsa-miR-1237-5p
- hsa-miR-6805-5p
- hsa-miR-4488
- hsa-miR-329-3p
- hsa-miR-6798-5p

microRNA set: NPBWR1
